FUT10
Homo sapiens, miEAA, NPInter mature

microRNAs (30):
- hsa-miR-1267
- hsa-miR-1294
- hsa-miR-2115-3p
- hsa-miR-25-3p
- hsa-miR-298
- hsa-miR-299-3p
- hsa-miR-302a-3p
- hsa-miR-302b-3p
- hsa-miR-32-3p
- hsa-miR-320b
- hsa-miR-320c
- hsa-miR-320d
- hsa-miR-34b-3p
- hsa-miR-361-3p
- hsa-miR-362-5p
- hsa-miR-363-3p
- hsa-miR-367-3p
- hsa-miR-370-3p
- hsa-miR-376a-5p
- hsa-miR-4317
- hsa-miR-4429
- hsa-miR-449c-3p
- hsa-miR-493-5p
- hsa-miR-500b-5p
- hsa-miR-518a-3p
- hsa-miR-527
- hsa-miR-548k
- hsa-miR-670-5p
- hsa-miR-92a-1-5p
- hsa-miR-92b-3p
